RNA cap binding complex
Bos taurus, Gene Ontology annotations

A protein complex that binds to an RNA cap structure to mediate RNA processing and/or translation initiation.

Identifier: GO:0034518
Parent terms: is a intracellular protein-containing complex
Child terms with annotated genes: nuclear cap binding complex (3); eukaryotic translation initiation factor 4F complex (8)
Aspect: cellular component
Evidence codes: IEA electronic annotation

Genes annotated directly (2):
- NCBP2 (nuclear cap binding protein subunit 2): part of, IEA
- NCBP1 (nuclear cap binding protein subunit 1): part of, IEA

Further genes annotated to more specific terms (9):
- A0A3Q1MRS1
- EIF4A1 (eukaryotic translation initiation factor 4A1)
- EIF4E (eukaryotic translation initiation factor 4E)
- EIF4E1B (eukaryotic translation initiation factor 4E family member 1B)
- EIF4E2 (eukaryotic translation initiation factor 4E family member 2)
- EIF4E3 (eukaryotic translation initiation factor 4E family member 3)
- EIF4G1 (eukaryotic translation initiation factor 4 gamma 1)
- EIF4G2 (eukaryotic translation initiation factor 4 gamma 2)
- NCBP3 (nuclear cap binding subunit 3)
